Organism: Danio rerio
Source: Alliance of Genome Resources curated wild-type expression
Aspect: zebrafish anatomy

Genes expressed here (192):
- adcyap1r1b: (Pharyngula:High-pec, RNA in situ) PMID:18003738; (Hatching:Long-pec, RNA in situ) PMID:18003738; 2 more
- adgrl3.1: (Adult, RNA in situ) PMID:22508465
- adipor1a: (Adult, RNA in situ) PMID:30843204
- adipor1b: (Adult, RNA in situ) PMID:30843204
- adipor2 (adiponectin receptor 2): (Adult, RNA in situ) PMID:30843204
- adra2a: (Adult, immunohistochemistry) PMID:18300261
- ar (androgen receptor): (Adult, RNA in situ) PMID:18816841
- arxa: (Hatching:Long-pec, RNA in situ) PMID:26337422; (Larval:Protruding-mouth, RNA in situ) PMID:26337422; 2 more
- asip2b: (Larval:Day 6, RNA in situ) PMID:28317906
- avp: (Larval:Day 5, RNA in situ) PMID:28648499; (Larval:Day 5, RNA in situ) PMID:25729355; 21 more
- avpr1ab: (Hatching:Long-pec, RNA in situ) PMID:23830982
- bdnf (brain derived neurotrophic factor): (Larval:Protruding-mouth, RNA in situ) PMID:30765816; (Hatching:Long-pec, RNA in situ) PMID:24588510
- bsk146: (Larval:Protruding-mouth, RNA in situ) PMID:16403448
- cabin1: (Larval:Protruding-mouth, RNA in situ) PMID:20652955
- ccka: (Larval:Day 5, RNA in situ) PMID:24127437; (Larval:Day 5, RNA in situ) PMID:25729355
- celsr1a: (Juvenile:Days 30-44, RNA in situ) PMID:35213071
- celsr1b: (Adult, RNA in situ) PMID:35213071; (Juvenile:Days 30-44, RNA in situ) PMID:35213071
- cnga2a: (Larval:Days 7-13, immunohistochemistry) PMID:19778592
- cnr1: (Pharyngula:Prim-5, RNA in situ) PMID:35168237; (Pharyngula:Prim-5, RNA in situ) PMID:16368195; 1 more
- creb1a: (Adult, immunohistochemistry) PMID:17531969
- crhb (corticotropin releasing hormone b): (Pharyngula:Prim-25, RNA in situ) PMID:17912740; (Larval:Protruding-mouth, RNA in situ) PMID:19234064; 15 more
- crhbp: (Larval:Day 5, RNA in situ) PMID:19366623; (Hatching:Long-pec, RNA in situ) PMID:19366623
- cyp11a1.1: (Adult, RNA in situ) PMID:29486070
- cyp11a1.2: (Adult, RNA in situ) PMID:29486070
- cyp11c1: (Adult, RNA in situ) PMID:29486070
- cyp17a1: (Adult, RNA in situ) PMID:29486070
- cyp17a2: (Adult, RNA in situ) PMID:29486070
- cyp19a1b: (Adult, RNA in situ) PMID:15474538; (Larval:Protruding-mouth, RNA in situ) PMID:18041942; 1 more
- cyp21a2: (Adult, RNA in situ) PMID:29486070
- ddc: (Larval:Protruding-mouth, RNA in situ) PMID:22728160; (Adult, RNA in situ) PMID:20123022
- dlx1a: (Hatching:Long-pec, RNA in situ) PMID:20658694
- dlx2a: (Pharyngula:Prim-5, RNA in situ) PMID:11566855; (Larval:Protruding-mouth, RNA in situ) PMID:18181142; 5 more
- dlx2b: (Hatching:Long-pec, RNA in situ) PMID:20658694
- dlx5a: (Larval:Day 5, RNA in situ) PMID:24127437; (Larval:Day 4, RNA in situ) PMID:22728160; 2 more
- dlx6a: (Hatching:Long-pec, RNA in situ) PMID:20658694
- dnm1a: (Larval:Day 5, RNA in situ) PMID:37031448; (Hatching:Long-pec, RNA in situ) PMID:37031448
- dre-mir-153a (microRNA 153a): (Larval:Day 5, RNA in situ) PMID:17711588
- dre-mir-222 (microRNA 222): (Larval:Day 5, RNA in situ) PMID:17711588
- ednraa: (Adult, RNA in situ) PMID:30816294
- eomesa (eomesodermin homolog a): (Pharyngula:Prim-5, RNA in situ) PMID:18358464
- fdx1: (Adult, RNA in situ) PMID:29486070
- fdx1b: (Adult, RNA in situ) PMID:29486070
- fezf2: (Hatching:Long-pec, RNA in situ) PMID:18003738; (Hatching:Long-pec, RNA in situ) PMID:23533176; 3 more
- foxg1a (forkhead box G1a): (Pharyngula:Prim-5, RNA in situ) PMID:38378191; (Hatching:Long-pec, RNA in situ) PMID:38378191
- foxj1a: (Adult, RNA in situ) PMID:34610312
- foxj1b (forkhead box J1b): (Adult, RNA in situ) PMID:34610312
- foxp2: (Hatching:Long-pec, RNA in situ) PMID:34650032; (Pharyngula:Prim-25, RNA in situ) PMID:34650032; 1 more
- gad1a: (Pharyngula:Prim-25, RNA in situ) PMID:35769333; (Hatching:Long-pec, RNA in situ) PMID:34650032
- gad1b: (Larval:Protruding-mouth, RNA in situ) PMID:18181142; (Larval:Day 4, RNA in situ) PMID:24374659; 3 more
- gad2: (Larval:Day 4, RNA in situ) PMID:24374659
- gal: (Pharyngula:Prim-15, immunohistochemistry) PMID:22522977; (Larval:Protruding-mouth, immunohistochemistry) PMID:22522977; 6 more
- galr2b: (Larval:Protruding-mouth, RNA in situ) PMID:27315774
- gdnfa: (Adult, immunohistochemistry) PMID:18072082
- gfod1: (Adult, RNA in situ) PMID:32197942
- gfod2: (Adult, RNA in situ) PMID:32197942
- gfra1a: (Adult, RNA in situ) PMID:20572899
- gfra1b: (Adult, RNA in situ) PMID:20572899
- ghrl: (Adult, RNA in situ) PMID:20138234
- ghsra: (Adult, RNA in situ) PMID:20138234
- ghsrb: (Adult, RNA in situ) PMID:20138234
- gnrh3 (gonadotropin-releasing hormone 3): (Adult, immunohistochemistry) PMID:27355207; (Adult, immunohistochemistry) PMID:31471710; 5 more
- gper1: (Hatching:Long-pec, RNA in situ) PMID:29065151
- gpr55a: (Pharyngula:Prim-5, RNA in situ) PMID:35168237
- gria1a: (Larval:Protruding-mouth, RNA in situ) PMID:18224707
- gria1b: (Larval:Protruding-mouth, RNA in situ) PMID:18224707
- gria2b: (Hatching:Long-pec, RNA in situ) PMID:18224707
- gria3a: (Larval:Protruding-mouth, RNA in situ) PMID:18224707
- gria4a: (Larval:Protruding-mouth, RNA in situ) PMID:18224707
- gria4b (glutamate ionotropic receptor AMPA type subunit 4b): (Hatching:Long-pec, RNA in situ) PMID:18224707
- grm4: (Larval:Day 5, RNA in situ) PMID:23047810
- grm7p: (Larval:Day 5, RNA in situ) PMID:23047810
- grm8a: (Larval:Protruding-mouth, RNA in situ) PMID:23047810; (Larval:Protruding-mouth, RNA in situ) PMID:35769333; 4 more
- grm8b: (Larval:Protruding-mouth, RNA in situ) PMID:35769333; (Adult, RNA in situ) PMID:35769333; 3 more
- grp: (Larval:Day 5, RNA in situ) PMID:28648499
- gsx1: (Hatching:Long-pec, RNA in situ) PMID:36184733; (Larval:Day 6, RNA in situ) PMID:36184733; 2 more
- gsx2: (Larval:Day 6, RNA in situ) PMID:36184733; (Hatching:Long-pec, RNA in situ) PMID:36184733; 1 more
- hepacama: (Adult, immunohistochemistry) PMID:31752924
- her15.1 (hairy and enhancer of split-related 15, tandem duplicate 1): (Larval:Protruding-mouth, RNA in situ) PMID:21688347
- her4.2 (hairy-related 4, tandem duplicate 2): (Larval:Protruding-mouth, RNA in situ) PMID:21688347
- hsd3b1: (Adult, RNA in situ) PMID:29486070
- hsd3b2: (Adult, RNA in situ) PMID:29486070
- htr1aa: (Larval:Protruding-mouth, RNA in situ) PMID:18839395
- htr1ab: (Larval:Protruding-mouth, RNA in situ) PMID:18839395
- htr2cl1: (Hatching:Long-pec, RNA in situ) PMID:22521866
- isl1a: (Pharyngula:Prim-5, RNA in situ) PMID:26822689; (Pharyngula:Prim-5, RNA in situ) PMID:18358464; 1 more
- kcnq2a: (Larval:Day 4, RNA in situ) PMID:21692188; (Larval:Days 7-13, RNA in situ) PMID:21692188; 1 more
- kcnq3: (Larval:Day 4, RNA in situ) PMID:21692188; (Larval:Days 7-13, RNA in situ) PMID:21692188; 1 more
- kcnq5a: (Larval:Protruding-mouth, RNA in situ) PMID:21692188; (Larval:Day 4, RNA in situ) PMID:21692188; 1 more
- kiss1ra: (Adult, RNA in situ) PMID:28430864; (Adult, immunohistochemistry) PMID:31471710
- ldlra: (Adult, RNA in situ) PMID:39551948
- ldlrb: (Adult, RNA in situ) PMID:39551948
- lhx2b: (Pharyngula:Prim-5, RNA in situ) PMID:16436624
- lhx5: (Hatching:Long-pec, RNA in situ) PMID:25520628; (Hatching:Long-pec, RNA in situ) PMID:29530929
- lhx6a: (Hatching:Long-pec, RNA in situ) PMID:25520628; (Hatching:Long-pec, RNA in situ) PMID:18181142
- lhx8a: (Hatching:Long-pec, RNA in situ) PMID:18181142; (Larval:Protruding-mouth, RNA in situ) PMID:18181142
- manf: (Adult, RNA in situ) PMID:22898306; (Adult, immunohistochemistry) PMID:22898306
- mc4r: (Adult, RNA in situ) PMID:24085819
- mgll: (Segmentation:26+ somites, RNA in situ) PMID:27623930; (Pharyngula:Prim-5, RNA in situ) PMID:27623930
- mir219.1: (Larval:Day 5, RNA in situ) PMID:17711588
- mir454a: (Larval:Day 5, RNA in situ) PMID:17711588
- mrap2a: (Adult, RNA in situ) PMID:24085819
- msi1b: (Adult, RNA in situ) PMID:23723983
- myt1la: (Hatching:Long-pec, RNA in situ) PMID:29530929
- nkx2-1 (NK2 homeobox 1): (Pharyngula:Prim-5, RNA in situ) PMID:38378191; (Hatching:Long-pec, RNA in situ) PMID:25520628
- nlgn1: (Hatching:Long-pec, RNA in situ) PMID:20063411
- nlgn2a: (Hatching:Long-pec, RNA in situ) PMID:20063411
- nlgn2b: (Hatching:Long-pec, RNA in situ) PMID:20063411
- nlgn3a: (Hatching:Long-pec, RNA in situ) PMID:20063411
- nlgn3b: (Hatching:Long-pec, RNA in situ) PMID:20063411
- nlgn4xb: (Hatching:Long-pec, RNA in situ) PMID:20063411
- nos1: (Adult, RNA in situ) PMID:28951000
- nppc: (Adult, RNA in situ) PMID:35171324
- npvf: (Adult, immunohistochemistry) PMID:28430864; (Adult, RNA in situ) PMID:21957242
- npy: (Hatching:Long-pec, RNA in situ) PMID:29329911; (Larval:Day 5, RNA in situ) PMID:29329911
- nr2f1b (nuclear receptor subfamily 2, group F, member 1b): (Pharyngula:Prim-25, RNA in situ) PMID:38850245
- nr4a2a (nuclear receptor subfamily 4, group A, member 2a): (Larval:Protruding-mouth, RNA in situ) PMID:18822380; (Hatching:Long-pec, RNA in situ) PMID:18053265
- nr4a2b: (Larval:Protruding-mouth, RNA in situ) PMID:18822380; (Hatching:Long-pec, RNA in situ) PMID:18053265
- nts: (Pharyngula:Prim-5, RNA in situ) PMID:25421126; (Hatching:Long-pec, RNA in situ) PMID:25421126; 2 more
- nwk: (Adult, RNA in situ) PMID:39353358
- nxph1 (neurexophilin 1): (Pharyngula:Prim-5, RNA in situ) PMID:23880144; (Pharyngula:Prim-25, RNA in situ) PMID:23880144
- olig2: (Hatching:Long-pec, RNA in situ) PMID:19253397; (Pharyngula:Prim-5, RNA in situ) PMID:19253397; 2 more
- onecut1: (Pharyngula:Prim-25, RNA in situ) PMID:38850245
- opa3: (Larval:Protruding-mouth, RNA in situ) PMID:20627962
- opn4a: (Larval:Protruding-mouth, RNA in situ) PMID:23000151
- oprd1b: (Adult, RNA in situ) PMID:17170080
- oprk1: (Adult, RNA in situ) PMID:16842913
- otpa: (Larval:Day 5, immunohistochemistry) PMID:24127437; (Hatching:Long-pec, RNA in situ) PMID:19234064; 6 more
- otpb: (Pharyngula:Prim-25, RNA in situ) PMID:17074092; (Pharyngula:Prim-25, RNA in situ) PMID:18331627; 14 more
- oxt: (Adult, RNA in situ) PMID:30816294; (Larval:Day 4, RNA in situ) PMID:29530929; 22 more
- pcna: (Adult, immunohistochemistry) PMID:17206614
- pcp4a (Purkinje cell protein 4a): (Hatching:Long-pec, RNA in situ) PMID:16506201
- pcsk9: (Adult, RNA in situ) PMID:39551948
- penka: (Larval:Day 5, RNA in situ) PMID:25729355; (Larval:Day 5, RNA in situ) PMID:24127437
- penkb: (Larval:Day 5, RNA in situ) PMID:24127437; (Larval:Day 5, RNA in situ) PMID:25729355
- pgr: (Adult, immunohistochemistry) PMID:22140581; (Adult, immunohistochemistry) PMID:19741205
- pink1: (Adult, immunohistochemistry) PMID:20600915
- plxna1b (plexin A1b): (Hatching:Pec-fin, RNA in situ) PMID:29107805
- plxna3: (Hatching:Long-pec, RNA in situ) PMID:29107805
- plxna4: (Hatching:Long-pec, RNA in situ) PMID:29107805
- pomcb: (Adult, RNA in situ) PMID:21957242; (Larval:Protruding-mouth, RNA in situ) PMID:25825735
- pou3f2a: (Hatching:Long-pec, RNA in situ) PMID:26833329; (Hatching:Long-pec, RNA in situ) PMID:29530929; 1 more
- pou3f2b (POU class 3 homeobox 2b): (Pharyngula:Prim-15, RNA in situ) PMID:26833329; (Hatching:Long-pec, RNA in situ) PMID:26833329; 1 more
- prom1a: (Adult, RNA in situ) PMID:23723983
- prom1b: (Adult, RNA in situ) PMID:23723983
- prox1a: (Pharyngula:Prim-25, RNA in situ) PMID:18331627
- prr12b: (Hatching:Long-pec, RNA in situ) PMID:38674426
- rad21a: (Juvenile:Days 45-89, RNA in situ) PMID:19723591
- rax (retina and anterior neural fold homeobox): (Pharyngula:Prim-5, RNA in situ) PMID:19855021
- rfx4: (Segmentation:14-19 somites, RNA in situ) PMID:29243319; (Segmentation:20-25 somites, RNA in situ) PMID:29243319
- rln1: (Larval:Protruding-mouth, RNA in situ) PMID:22671140; (Larval:Day 4, RNA in situ) PMID:22671140
- rprmb: (Pharyngula:Prim-5, RNA in situ) PMID:28562620; (Larval:Protruding-mouth, RNA in situ) PMID:28562620
- rxfp1: (Larval:Protruding-mouth, RNA in situ) PMID:21158758; (Hatching:Long-pec, RNA in situ) PMID:21158758
- rxfp2l: (Larval:Protruding-mouth, RNA in situ) PMID:26173401
- rxfp3.2b: (Larval:Day 4, RNA in situ) PMID:24147554
- rxfp3.3b: (Larval:Protruding-mouth, RNA in situ) PMID:25384467; (Larval:Day 4, RNA in situ) PMID:25384467
- scg2a: (Adult, RNA in situ) PMID:29635430
- sema3d: (Pharyngula:Prim-15, RNA in situ) PMID:26822689
- septin10: (Larval:Day 4, RNA in situ) PMID:39672481
- septin12: (Hatching:Long-pec, RNA in situ) PMID:39672481
- septin3 (septin 3): (Larval:Day 4, RNA in situ) PMID:28261064; (Hatching:Long-pec, RNA in situ) PMID:28261064
- septin5a: (Hatching:Long-pec, RNA in situ) PMID:28261064; (Larval:Day 4, RNA in situ) PMID:28261064
- septin5b (septin 5b): (Larval:Day 4, RNA in situ) PMID:28261064; (Hatching:Long-pec, RNA in situ) PMID:28261064
- shha: (Pharyngula:Prim-5, RNA in situ) PMID:38378191; (Hatching:Long-pec, RNA in situ) PMID:17912740
- sim1a (SIM bHLH transcription factor 1a): (Hatching:Long-pec, RNA in situ) PMID:19253397; (Hatching:Long-pec, RNA in situ) PMID:18330923; 6 more
- sim1b: (Larval:Protruding-mouth, RNA in situ) PMID:19234064; (Hatching:Long-pec, RNA in situ) PMID:19234064
- six3a: (Larval:Day 4, RNA in situ) PMID:22728160
- slc18a2: (Adult, RNA in situ) PMID:20123022
- slc2a3a: (Adult, RNA in situ) PMID:31507372; (Larval:Day 5, RNA in situ) PMID:31507372
- slc2a3b: (Adult, RNA in situ) PMID:31507372
- slc6a3: (Adult, RNA in situ) PMID:20123022; (Larval:Protruding-mouth, RNA in situ) PMID:22728160; 1 more
- slit1a (slit homolog 1a (Drosophila)): (Pharyngula:Prim-15, RNA in situ) PMID:26822689
- slit2: (Pharyngula:Prim-15, RNA in situ) PMID:26822689
- slit3 (slit homolog 3 (Drosophila)): (Pharyngula:Prim-15, RNA in situ) PMID:26822689
- sox19b: (Pharyngula:Prim-25, RNA in situ) PMID:38850245
- sp8b: (Pharyngula:Prim-25, RNA in situ) PMID:38850245
- sst1.1: (Larval:Protruding-mouth, RNA in situ) PMID:23000151; (Larval:Protruding-mouth, RNA in situ) PMID:24073233; 3 more
- st8sia2: (Adult, RNA in situ) PMID:18095350
- syn3: (Pharyngula:Prim-15, RNA in situ) PMID:25239370
- tesmin: (Larval:Days 7-13, RNA in situ) PMID:30903017
- th: (Adult, RNA in situ) PMID:20123022; (Larval:Protruding-mouth, immunohistochemistry) PMID:18822380; 9 more
- th2: (Larval:Protruding-mouth, RNA in situ) PMID:19603179; (Larval:Day 5, RNA in situ) PMID:19603179; 7 more
- tmtopsa: (Larval:Protruding-mouth, RNA in situ) PMID:23000151
- tnksa: (Larval:Day 5, RNA in situ) PMID:26169937
- tnksb: (Larval:Day 5, RNA in situ) PMID:26169937
- trh: (Larval:Protruding-mouth, RNA in situ) PMID:19234064; (Larval:Protruding-mouth, RNA in situ) PMID:24073233; 2 more
- vax1: (Pharyngula:Prim-5, RNA in situ) PMID:19500562; (Pharyngula:Prim-5, RNA in situ) PMID:15809038; 1 more
- vax2: (Pharyngula:Prim-15, RNA in situ) PMID:26822689; (Pharyngula:Prim-5, RNA in situ) PMID:15809038; 1 more
- vip: (Larval:Day 5, RNA in situ) PMID:24127437; (Larval:Day 5, RNA in situ) PMID:25729355
- wdhd1: (Pharyngula:Prim-25, RNA in situ) PMID:38850245
- wdr81: (Hatching:Long-pec, RNA in situ) PMID:27390838
- yap1: (Segmentation:14-19 somites, RNA in situ) PMID:24598795
- zfhx3b: (Pharyngula:Prim-25, RNA in situ) PMID:38850245

Further genes annotated to more specific terms (54):
adcyap1a, anos1a, anos1b, auts2a, auts2b, bpifcl, cadm1a, cadm1b, cadm2a, cadm2b, cadm3, cadm4, calb2b, cdh6, cdnf, dre-let-7h, dre-mir-221, esr1, esr2a, esr2b, fbrsl1, fgf3, fosab, ghrh, hcrt,
hcrtr2, hrh3, hsd11b2, htr1d, id1, id2a, id3, id4, kcnk10a, kiss1rb, kiss2, maoa, mir34b, mir92b, mtnr1ba, pcdh17, pcdh19, prl2, prok2, prr12a, septin8a, septin8b, smim20, spred2b, tac1,
tac3a, ucn1, zbtb18, znf536

Structure: preoptic area
Area of the forebrain anterior to the posterior tuberculum and the hypothalamus and ventral to the ventral thalamus. See Figure 7, p. 34 in Atlas of Early Zebrafish Brain Development.
Identifier: ZFA:0000470
Synonyms: area praeoptica; area preoptica; preoptic region
Parent terms: is a anatomical entity; is a multi-tissue structure; part of diencephalon
Child terms with annotated genes: magnocellular preoptic nucleus (29); rostral parvocellular preoptic nucleus (56); suprachiasmatic nucleus (30); caudal parvocellular preoptic nucleus (50)
